Structure: MSaaapaa
Species: Caenorhabditis elegans
Database: Alliance of Genome Resources curated wild-type expression
Description: embryonic cell
Identifier: WBbt:0006183
Parent terms: is a embryonic cell

Genes expressed here (3):
- egl-18 (Putative transcription factor egl-18): (Nematoda Life Stage, in situ reporter) PMID:11532911
- anmt-2 (Nicotinamide N-methyltransferase): (Nematoda Life Stage, in situ reporter) PMID:11997343
- elt-6 (Transcription factor elt-6): (Nematoda Life Stage, in situ reporter) PMID:11532911
